Organism: Danio rerio
Source: FishEnrichr library GO Biological Process GeneRIF
Set type: genes linked to the term through PubMed papers that mention both

Genes (21):
- ahr2 (aryl hydrocarbon receptor 2)
- cc2d2a (coiled-coil and C2 domain containing 2A)
- dzank1 (double zinc ribbon and ankyrin repeat domains 1)
- ehd1b (EH domain containing 1b)
- ehd3 (EH domain containing 3)
- enpp2 (ectonucleotide pyrophosphatase/phosphodiesterase 2)
- fgf1a (fibroblast growth factor 1a)
- get1 (guided entry of tail-anchored proteins factor 1)
- hdac1 (histone deacetylase 1)
- ihha (Indian hedgehog signaling molecule a)
- ihhb (Indian hedgehog signaling molecule b)
- lama1 (laminin subunit alpha 1)
- ninl (ninein-like)
- poc1b (POC1 centriolar protein B)
- rab8a (RAB8A, member RAS oncogene family)
- shha (sonic hedgehog signaling molecule a)
- sox4a (SRY-box transcription factor 4a)
- sox9b (SRY-box transcription factor 9b)
- wwtr1 (WW domain containing transcription regulator 1)
- yap1 (Yes1 associated transcriptional regulator)
- znf703 (zinc finger protein 703)

Set: optic vesicle formation (GO:0003403)
